# CLINT1

Organism: Homo sapiens
Source: Enrichr library BioPlex 2017
Set type: proteins that physically interact with the named protein or belong to its complex
Resource: http://bioplex.hms.harvard.edu/

Genes (23):
- AP2M1 (adaptor related protein complex 2 subunit mu 1)
- AP1B1 (adaptor related protein complex 1 subunit beta 1)
- LOXL3 (lysyl oxidase like 3)
- MAP7D2 (MAP7 domain containing 2)
- STON2 (stonin 2)
- RABGEF1 (RAB guanine nucleotide exchange factor 1)
- CLTCL1 (clathrin heavy chain like 1)
- PIK3C2A (phosphatidylinositol-4-phosphate 3-kinase catalytic subunit type 2 alpha)
- CSTF2T (cleavage stimulation factor subunit 2 tau variant)
- VAMP4 (vesicle associated membrane protein 4)
- AP2A2 (adaptor related protein complex 2 subunit alpha 2)
- GGA2 (golgi associated, gamma adaptin ear containing, ARF binding protein 2)
- STX8 (syntaxin 8)
- PICALM (phosphatidylinositol binding clathrin assembly protein)
- REPS1 (RALBP1 associated Eps domain containing 1)
- SMAP2 (small ArfGAP2)
- BMP2K (BMP2 inducible kinase)
- RALBP1 (ralA binding protein 1)
- AP1S2 (adaptor related protein complex 1 subunit sigma 2)
- AP2A1 (adaptor related protein complex 2 subunit alpha 1)
- STAMBP (STAM binding protein)
- VTI1B (vesicle transport through interaction with t-SNAREs 1B)
- STAMBPL1 (STAM binding protein like 1)
